Organism: Homo sapiens
Source: Human Phenotype Ontology gene annotations

Genes with this phenotype in their diseases (5):
- PRSS2 (serine protease 2): hereditary chronic pancreatitis (OMIM:167800)
- PRSS1 (serine protease 1): hereditary chronic pancreatitis (OMIM:167800)
- SPINK1 (serine peptidase inhibitor Kazal type 1): hereditary chronic pancreatitis (OMIM:167800)
- CFTR (CF transmembrane conductance regulator): hereditary chronic pancreatitis (OMIM:167800)
- CTRC (chymotrypsin C): hereditary chronic pancreatitis (OMIM:167800)

Phenotype: Pancreatic pseudocyst
Cyst-like space not lined by epithelium and contained within the pancreas. Pancreatic pseudocysts are often associated with pancreatitis.
Identifier: HP:0005206
Parent terms: is a Abnormal pancreas morphology
